Organism: Homo sapiens
Source: DisGeNET, all sources
Class: Anatomical Abnormality

Score 0.1 to 0.3 (86):
- ACP5 (acid phosphatase 5, tartrate resistant)
- ACAN (aggrecan)
- KIF1A (kinesin family member 1A)
- BMPR1B (bone morphogenetic protein receptor type 1B)
- CA2 (carbonic anhydrase 2)
- RUNX2 (RUNX family transcription factor 2)
- CDC6 (cell division cycle 6)
- CLCN7 (Cl-/H+ antiporter 7)
- COL2A1 (collagen type II alpha 1 chain)
- COL9A1 (collagen type IX alpha 1 chain)
- COL9A2 (collagen type IX alpha 2 chain)
- COL9A3 (collagen type IX alpha 3 chain)
- COL10A1 (collagen type X alpha 1 chain)
- COMP (cartilage oligomeric matrix protein)
- CTSK (cathepsin K)
- SLC26A2 (solute carrier family 26 member 2)
- FBN1 (fibrillin 1)
- FLNB (filamin B)
- HPGD (15-hydroxyprostaglandin dehydrogenase)
- HSPG2 (heparan sulfate proteoglycan 2)
- IDUA (alpha-L-iduronidase)
- INPPL1 (inositol polyphosphate phosphatase like 1)
- LTBP3 (latent transforming growth factor beta binding protein 3)
- SMAD4 (SMAD family member 4)
- MMP9 (matrix metallopeptidase 9)
- MMP13 (matrix metallopeptidase 13)
- TONSL (tonsoku like, DNA repair protein)
- OCRL (OCRL inositol polyphosphate-5-phosphatase)
- ORC1 (origin recognition complex subunit 1)
- ORC4 (origin recognition complex subunit 4)
- PCNT (pericentrin)
- PEX1 (peroxisomal biogenesis factor 1)
- PEX6 (peroxisomal biogenesis factor 6)
- PEX7 (peroxisomal biogenesis factor 7)
- PEX10 (peroxisomal biogenesis factor 10)
- PEX12 (peroxisomal biogenesis factor 12)
- PEX13 (peroxisomal biogenesis factor 13)
- PEX14 (peroxisomal biogenesis factor 14)
- PHYH (phytanoyl-CoA 2-hydroxylase)
- PTH1R (parathyroid hormone 1 receptor)
- PTPN11 (protein tyrosine phosphatase non-receptor type 11)
- PEX19 (peroxisomal biogenesis factor 19)
- PEX2 (peroxisomal biogenesis factor 2)
- PEX5 (peroxisomal biogenesis factor 5)
- PYCR1 (pyrroline-5-carboxylate reductase 1)
- RMRP (RNA component of mitochondrial RNA processing endoribonuclease)
- SCN9A (sodium voltage-gated channel alpha subunit 9)
- TRAPPC2 (trafficking protein particle complex subunit 2)
- SHOX (SHOX homeobox)
- SLCO2A1 (solute carrier organic anion transporter family member 2A1)
- SMARCA2 (SWI/SNF related BAF chromatin remodeling complex subunit ATPase 2)
- TYROBP (transmembrane immune signaling adaptor TYROBP)
- GDF5 (growth differentiation factor 5)
- CDC45 (cell division cycle 45)
- PEX3 (peroxisomal biogenesis factor 3)
- TNFSF11 (TNF superfamily member 11)
- PEX11B (peroxisomal biogenesis factor 11 beta)
- LONP1 (lon peptidase 1, mitochondrial)
- PEX16 (peroxisomal biogenesis factor 16)
- PIGL (phosphatidylinositol glycan anchor biosynthesis class L)
- TBX4 (T-box transcription factor 4)
- MAFB (MAF bZIP transcription factor B)
- TCIRG1 (T cell immune regulator 1, ATPase H+ transporting V0 subunit a3)
- EBP (EBP cholestenol delta-isomerase)
- PRDM5 (PR/SET domain 5)
- EXOC6B (exocyst complex component 6B)
- TGDS (TDP-glucose 4,6-dehydratase)
- LEMD3 (LEM domain containing 3)
- ORC6 (origin recognition complex subunit 6)
- SNX10 (sorting nexin 10)
- SMARCAL1 (SNF2 related chromatin remodeling annealing helicase 1)
- GMNN (geminin DNA replication inhibitor)
- TREM2 (triggering receptor expressed on myeloid cells 2)
- RETREG1 (reticulophagy regulator 1)
- DYM (dymeclin)
- PEX26 (peroxisomal biogenesis factor 26)
- TRPV4 (transient receptor potential cation channel subfamily V member 4)
- LMBR1 (limb development membrane protein 1)
- PORCN (porcupine O-acyltransferase)
- WNK1 (WNK lysine deficient protein kinase 1)
- DDRGK1 (DDRGK domain containing 1)
- CDT1 (chromatin licensing and DNA replication factor 1)
- ZNF469 (zinc finger protein 469)
- GORAB (golgin, RAB6 interacting)
- B3GALT6 (beta-1,3-galactosyltransferase 6)
- KIF7 (kinesin family member 7)

Disease: Abnormality of epiphysis morphology
UMLS: C4021611
